Organism: Homo sapiens
Source: miEAA, miRTarBase mature

microRNAs (1):
- hsa-miR-137-3p

microRNA set: FUNDC1
